eRF1 methyltransferase complex
Drosophila melanogaster, Gene Ontology annotations

A protein complex required for the methylation of a glutamine (Gln) residue in the protein release factor eRF1. In S. cerevisiae, this complex consists of at least Trm112p and Mtq2p.

Identifier: GO:0035657
Synonyms: eRF1 MTase complex
Parent terms: is a methyltransferase complex
Aspect: cellular component
Evidence codes: IBA biological aspect of ancestor

Genes annotated directly (1):
- HemK2 (HemK methyltransferase 2): part of, IBA
